# FOXD4L4 (forkhead box D4 like 4)

Organism: Homo sapiens
Source: ChEA3 tissue library, fibroblast
Content: genes co-expressed with the factor in samples of this tissue

Co-expressed genes (300):
OR11H4, RP11-638L3.2, PRSS58, CTD-2343P13.1, OR4A46P, OR52E6, TARS2P1, USP17L18, RP3-492P14.2, OR4C9P, C7orf33, BECN1P2, RP13-977E11.1, OR10T2, CT45A2, CH507-236L23.4, AC092646.1, UGT2B25P, ANKRD26P2, ZNF285CP, IFNWP18, IGHEP1, RP11-983G14.5, CTD-2564P9.3, OR4C14P,
OR4A18P, IGHV3-57, IGKV1-37, AC062016.3, RP11-810K23.10, OR6C74, AC016907.2, OR13C8, OR5L2, RP11-127H13.1, CCDC166, RP11-61D1.3, RP11-589F4.2, AC079776.6, RP11-983G14.2, RP4-555N2.4, OR6B2, VN1R9P, TSPY10, MTCYBP20, ANHX, AC006022.4, OR7E8P, TRIM43CP, RP11-775A1.2,
RP11-266I3.9, CLDN25, AP001425.14, IGHV3-42, RP1-272E8.2, OR1X5P, FAM90A6P, RP11-813N20.2, KRTAP4-6, AC012075.1, KRTAP12-2, CBLN4, AGGF1P4, DUX4L20, DUX4L22, DUX4L23, DUX4L24, MTND2P11, FNDC3CP, CSHL1, MAGEA7P, AC016908.1, MROH2A, EIF2AP4, OR4V1P,
CRYAA, IGHV1OR15-3, OR4G1P, FAM90A14, RP11-91K8.4, RP11-554D14.1, CYP11B2, RP11-646J21.7, GLYATL3, RAC1P8, FAM90A5, RP11-402P6.15, DUX4L25, RP11-60C6.3, KRTAP10-5, OR4A43P, MGAT2P2, RP11-500M10.1, WBP1LP1, GCSHP1, RP11-59E19.3, SLITRK2, GTF2IP3, GSTA7P, GUCA2B,
VN1R96P, IL22RA2, OR2M5, SPATA31D2P, OR7E25P, GHC-602D8.2, OR4D11, CEACAM18, RNASE9, DSCR4, LRIT2, OR5M8, RP11-368M16.10, MTND4P34, TNP2, OR9A1P, OR4K1, SSU72L2, HM190170.1, STATH, RP11-81M19.1, PGBP, AC007115.3, RP11-68L18.2, MAGEB16,
NXNP1, THAP12P5, RP11-90K18.1, RP11-314A15.2, VN1R5, NKX6-3, RP11-659P15.2, SALL4P2, CTC-344H19.6, RP11-321E2.8, OR1G1, CLDN17, DUX4L35, RP11-126O22.4, SLC38A8, MS4A8, RP11-382F24.1, NIPA2P1, RP11-536C10.20, SPPL2C, UGT2A3, TRIM49D2, CICP18, OR2M4, OR4D7P,
SCGB1D1, REXO1L12P, TUBA3GP, OR9L1P, EXOGP1, FGF3, NMNAT1P2, EIF4BP4, AC103564.6, RP13-266I11.1, BSNDP4, RP11-1360M22.2, RP11-810K23.6, SIGLEC28P, GOLGA6B, CCDC63, AC073135.8, CICP6, GOLGA8CP, OR52M2P, TSPY3, AC079355.1, AC069513.1, RP11-294C11.1, CENPUP1,
AC098826.5, MYO5BP2, PPP1R14BP5, OR2Y1, RP11-404F10.6, DUX4L16, CCDC187, UGT2B26P, ZDHHC20P4, CLEC19A, AGGF1P5, TGM7, PVALEF, MRGPRX4, MAGEA11, PTCD2P2, RP11-342M3.2, TCP10L3, PHB1P17, FAM90A27P, PPP1R26P4, KRABD5P1, CXCR2P1, SFTPA1, CTD-2557P19.4,
SLC9B1P2, GGT3P, POM121L8P, ZNF209P, TRPC7, TACC1P1, FAM90A24, APOBEC1, FAM47B, KCNK4, SLC22A24, LCN6, RESP18, SERPINA4, PRR20C, RP11-119H12.3, NLRP13, CH507-210P18.3, TAS2R62P, GPR6, RP11-603B13.1, SLC2A3P2, OR7E121P, RP4-614C10.3, AC111200.7,
OR10AD1, RP11-216M21.4, RP11-335L23.2, ACTRT1, TRIML1, LRIT1, REG1B, MTND5P27, SLC22A8, RP11-203F10.1, LIPF, RP1-300I2.2, KRT37, RP11-399D15.1, CALCA, TUBA3C, WNT1, MYO1A, CCNB2P1, CTC-235G5.2, ZNF705EP, ZNF971P, GAS2L1P2, MTCYBP29, UBTFL5,
KNOP1P5, CEACAMP3, SLC17A3, RP11-536P16.5, DRD5P2, RIOK3P1, RP11-643A5.1, NENFP3, RP13-359K18.1, RP11-463J7.1, RP11-758H6.1, RP11-774G5.1, MTND5P34, RP11-521C20.1, RP11-265D19.8, MTCYBP8, IGHV1OR15-9, AF003529.2, RP11-107P7.2, OR5AQ1P, SAPCD2P4, RP11-550A9.1, RP11-123G9.1, VN1R35P, IGHV3OR16-16,
RP11-323K10.1, TUBBP11, CTC-394G3.2, OR11H5P, OR4C11, DEFB106A, VN1R66P, B4GALNT2P1, RP11-1109M24.15, RP5-1025A1.2, OSBPL9P4, SNX18P14, RBMY1J, RPS2P25, YRDCP3, OR8A3P, RP1-164L12.1, CDK2AP2P3, RP11-188P8.3, TRAV14DV4, OR5M1, RP11-468N14.09, SSR1P1, RP11-728D14.6, SPEM2
